Regulation of Excitatory Synapse Assembly (GO:1904889)
Homo sapiens, Enrichr library GO Biological Process 2026

Set type: genes annotated to a Gene Ontology biological process
Resource: http://www.geneontology.org/

Genes (9):
ABI3, CASKIN1, CLSTN3, LRFN4, LRRC4B, PTPN13, SEMA4A, VSTM5, WNT7A
